PHF21A (PHD finger protein 21A)
Homo sapiens, ChEA3 tissue library, innate immunity

Content: genes co-expressed with the factor in samples of this tissue

Co-expressed genes (300):
FAM168A, STXBP1, GPT2, MSL1, RERE, SMARCC2, DLG4, PCGF2, KLF7, ZC3H13, NR2F2, PPFIA4, STX1B, ABI2, ATRX, SETD5, FYN, SYT11, NUDT3, CLSTN1, NSD3, LSM14A, DHX40, RSF1, CASC3,
STK36, CHD3, MAGEF1, EIF4G3, FGF11, BOD1L1, ARHGAP35, ADGRL3, KDM5B, ZIC2, CACNA1C, CHD7, NREP, VANGL2, NXPH4, IRX2, BCR, PPFIA2, CDH2, VGLL4, ARK2C, CLSTN3, HMGN1, FEZ1, FAM171A1,
PRRC2B, NPAS3, KIAA0408, CASTOR3P, VEGFA, ZIC1, POU3F3, ZNF292, RAB3A, DBN1, NLGN3, RCN2, SCD5, KDM3A, RCOR2, ENO2, TCAF1, PHF14, PAX3, YLPM1, INSIG2, RFX4, SNAP91, SOX11, MAP9,
SCHIP1, NDRG4, HTATSF1, CTNND2, BNIP3, KIF21A, MBOAT2, PGAP4, RUNX1T1, SLC35F1, OGA, C11orf87, RP11-382A20.3, SOX12, SEMA6A, KAT6B, NMNAT2, TTC3, PFN2, PTPRD, GPM6B, ZNF536, EN1, NUDT11, NOVA1,
NAPB, RBFOX2, MAPK10, TRIOBP, TMTC2, ZFYVE9, PDZRN3, MN1, NTM, TRIB2, ARFGEF3, PHF21B, TUBB2B, SPTBN1, DDAH1, IDS, DCLK2, TMEM132C, TRIM9, IFT140, SEC63, USP22, MORN4, ST8SIA1, CRMP1,
AGAP1, SOX1, ARHGEF25, ATP9A, IGDCC4, FNBP1L, MTA1, CNN3, PIP4K2B, WNT3, TERF2IP, NCAM2, KIF26B, NFIA, SOBP, ID4, DCLK1, DACH1, FIBIN, ZKSCAN1, SLAIN1, PGAP1, CACHD1, MAP6, NDFIP1,
RGMB, SDK1, MYH10, LRRN1, IRX1, STOX2, DNER, BCL9, FBXO11, ZBTB18, MLLT11, IRS1, CLIP3, SLC35E2B, GNG2, CASK, GRIA3, KIF3A, NAP1L1, TMEM35A, APBA2, P4HA1, PTN, ADGRB3, NEO1,
DZIP1, BEX1, CBX1, SOX9, NAP1L3, KIAA1549L, ATCAY, ROBO1, KIF5A, KLC1, CTNNA2, DLG3, IGF1R, SORBS1, CD24, RNF182, LRRC7, DPP10, POU4F1, ZNF711, GOLGA2P10, CADPS, MAGI1, GRIA4, RBFOX1,
PRR36, NSG2, RAB6B, EBF2, WNK3, PPP1R3C, GRIA1, TSPAN5, CXADR, SPRY1, NOL4, RP3-403A15.5, KAZN, POU3F2, TMEM178B, EBF3, WASF1, CBY1, ZNF521, ELAVL2, KIF5C, ZNF532, TRIM2, GPM6A, B3GALNT1,
CPE, PNMA2, KIF3C, KIAA1549, ZNF606, NLGN4X, CRB2, ZIC3, ARHGEF9, JAM2, PAK3, ANK2, AUTS2, CHL1, TRAM1L1, IL17RD, MAP2, PAM, DAB1, FRRS1L, MEX3A, DIRAS1, DLG2, LMTK3, TSPYL4,
CCDC184, TMTC4, CDKN1B, PCDHGB7, NF1, MYEF2, EGLN1, MXI1, SGCB, PPP2R2B, HSDL1, SMARCA1, EPB41L4B, GRIA2, MAGED4B, NCAN, GPRASP1, ELAVL4, SHC3, EFNB3, PCBP2, GNAO1, DYNC1LI2, NOS1AP, WNT7A,
DCX, ADCYAP1, MID1, SOX4, PCDHB2, MPP2, NADK2, DPYSL3, SERTAD4, CRISPLD1, TMEFF1, ARHGAP32, UNC13A, PURG, POU3F4, LDB2, REEP1, DENND2A, NAP1L2, SCN3B, NFIB, SIX2, CACNG8, GYG2, C22orf46P
